Set: fibronectin
Species: Homo sapiens
Database: Harmonizome dataset GeneRIF Biological Term Annotations
Set type: biological term
Association: gene-biological term associations from literature-supported statements describing functions of genes
Measurement: association by literature curation

Genes (248):
ABCC11 ACAN ACTA1 ACTG2 ADAMTS4 AGTR2 AKR1B1 AKT1 ANGPTL4 ANPEP APCS ARF6 ASGR1 BCAN BCAR1 BCAR3 BCR BIRC7 BOC BRAF C4BPA CAMK2G CAV1 CCL15 CCL2
CCL21 CCN1 CCN2 CCR7 CD44 CD82 CD9 CDH2 CDK4 CDKN1A CDKN1B CEACAM6 COL13A1 COL14A1 COL16A1 COL1A1 COL1A2 COL2A1 COL3A1 COL4A1 COL5A1 COL7A1 COL9A1 COMP CRP
CTNNB1 CTSG CYTH2 CYTH3 DCC EGF EGFR EGR1 ELMO1 ELN ELSPBP1 EP300 EPHA2 EPPIN ERBB2 ESR1 EZR F2R F2RL1 FAP FBLN1 FBN1 FERMT2 FGA FGB
FGFR1 FGG FLT1 FN1 FYN GFPT1 GLDN GPER1 GSK3B GZMB HCFC1 HGF HIF1A HLA-DRB1 HMOX1 HOXA7 HSP90AB1 HSP90B1 HSPG2 HTRA1 IFNLR1 IGF1 IGF1R IGFBP3 IGFBP5
IL15 IL2 IL33 IL33R IL4 ILK ITGA2 ITGA2B ITGA3 ITGA4 ITGA5 ITGA9 ITGAM ITGAV ITGAX ITGB1 ITGB2 ITGB3 ITGB4 ITGB5 ITGB6 KLK7 KRT8 LACRT LAMA1
LAMA2 LAMA4 LAMA5 LAMB1 LAMB2 LAMC1 LAMC2 LEPR LGALS1 LGALS3BP LRP1 LTBP1 LTF MAP2K1 MAPK1 MAPK14 MAPK3 MAPK8 MELTF MET MIR146A MIR17 MIR377 MMP1 MMP13
MMP14 MMP2 MMP26 MMP3 MMP7 MMP9 MYOC NCAM1 NEDD4 NEWENTRY NFASC NFKB1 NOS3 NPR1 NR3C2 NUCLEOLIN ORM1 PAK1 PARVA PAX6 PDGFB PDGFRA PDGFRB PDLIM3 PIK3CA
PIP PLAT PLAU PLAUR PLCG1 PLG POLR2A POSTN PPARGC1A PRKACA PRKCD PROCR PTGS2 PTK2 PTPRA PTPRJ PXN RAB10 RAC1 RACK1 RAPGEF3 RCC2 RECK RHOA RHOG
S100A9 SDC2 SDC4 SDHB SELPLG SERPINB5 SERPINE1 SERPINH1 SGK1 SLC26A2 SNAI1 SNAP25 SNRPE SOCS1 SPDYA SPINK6 SRC SREBF1 ST6GAL1 ST8SIA4 STAT3 SUPT6H TACSTD2 TESK1 TGFB1
TGFBR2 TGM2 THBS1 TIMP1 TLR2 TLR4 TM2D1 TNC TNF TNFAIP6 TNXB TP53 TTN TWIST1 TXN2 VEGFA VEGFC VHL VTN VWF WWOX XIAP XRCC6
